# DOCK10

Organism: Homo sapiens
Source: miEAA, NPInter mature

microRNAs (125):
hsa-miR-1233-3p, hsa-miR-137-3p, hsa-miR-656-3p, hsa-miR-873-5p, hsa-miR-155-3p, hsa-miR-1323, hsa-miR-570-3p, hsa-miR-10b-3p, hsa-miR-181b-5p, hsa-miR-101-3p, hsa-miR-3163, hsa-miR-2054, hsa-miR-1276, hsa-miR-520d-3p, hsa-miR-302d-3p, hsa-miR-1269a, hsa-miR-215-5p, hsa-miR-2277-3p, hsa-miR-371a-3p, hsa-miR-545-3p, hsa-miR-548x-3p, hsa-miR-410-3p, hsa-miR-30b-3p, hsa-miR-195-3p, hsa-miR-224-3p,
hsa-miR-192-3p, hsa-miR-3125, hsa-miR-3143, hsa-miR-217-5p, hsa-miR-3145-3p, hsa-miR-509-3p, hsa-miR-29b-2-5p, hsa-miR-181a-3p, hsa-miR-29c-3p, hsa-miR-769-3p, hsa-miR-3119, hsa-miR-30a-3p, hsa-miR-3140-3p, hsa-miR-196b-3p, hsa-miR-548i, hsa-miR-485-3p, hsa-miR-190a-5p, hsa-miR-30e-3p, hsa-miR-130a-3p, hsa-miR-183-3p, hsa-miR-1184, hsa-miR-374b-3p, hsa-miR-1243, hsa-miR-548e-3p, hsa-miR-508-3p,
hsa-miR-524-3p, hsa-miR-889-3p, hsa-miR-767-3p, hsa-miR-4272, hsa-miR-548c-3p, hsa-miR-29a-3p, hsa-miR-607, hsa-miR-3120-3p, hsa-miR-181d-5p, hsa-miR-590-3p, hsa-miR-28-3p, hsa-miR-1252-5p, hsa-miR-1303, hsa-miR-2278, hsa-miR-548o-3p, hsa-miR-302b-3p, hsa-miR-490-3p, hsa-miR-148a-3p, hsa-miR-556-3p, hsa-miR-499a-3p, hsa-miR-21-3p, hsa-miR-30c-1-3p, hsa-miR-1296-5p, hsa-miR-548a-3p, hsa-miR-664a-3p,
hsa-miR-374a-3p, hsa-miR-7-1-3p, hsa-miR-610, hsa-miR-454-3p, hsa-miR-496, hsa-miR-16-2-3p, hsa-miR-548h-5p, hsa-miR-16-1-3p, hsa-miR-335-3p, hsa-miR-493-3p, hsa-miR-1288-3p, hsa-miR-514a-3p, hsa-miR-519c-3p, hsa-miR-142-3p, hsa-miR-340-3p, hsa-miR-3199, hsa-miR-124-3p, hsa-miR-4315, hsa-miR-95-3p, hsa-miR-143-3p, hsa-miR-30d-3p, hsa-miR-591, hsa-miR-888-3p, hsa-miR-1236-3p, hsa-miR-149-3p,
hsa-miR-495-3p, hsa-miR-2276-3p, hsa-miR-548a-5p, hsa-miR-513a-3p, hsa-miR-2909, hsa-miR-7-2-3p, hsa-miR-654-3p, hsa-miR-548w, hsa-miR-1283, hsa-miR-548j-5p, hsa-miR-181c-3p, hsa-miR-2117, hsa-miR-548m, hsa-miR-633, hsa-miR-22-3p, hsa-miR-3169, hsa-miR-522-3p, hsa-miR-1299, hsa-miR-3117-3p, hsa-miR-302c-3p, hsa-miR-190b-5p, hsa-miR-4262, hsa-miR-548f-3p, hsa-miR-466, hsa-miR-645
